# NR0B1 (nuclear receptor subfamily 0 group B member 1)

Organism: Homo sapiens
Source: TransmiR v3, ChIP-seq

Level 1: binding at a predicted promoter (3):
- hsa-mir-8089
- hsa-mir-12136
- hsa-mir-6724-3
